Organism: Bos taurus
Source: Gene Ontology annotations
Aspect: biological process
Evidence codes: IBA biological aspect of ancestor; IEA electronic annotation; ISS sequence or structural similarity

Genes annotated directly (12):
- LAMTOR5 (late endosomal/lysosomal adaptor, MAPK and MTOR activator 5): involved in, ISS; IBA
- XBP1 (X-box binding protein 1): involved in, ISS
- SH3BP4 (SH3 domain binding protein 4): involved in, IBA; IEA
- RRAGA (Ras related GTP binding A): involved in, ISS
- CAPN2 (calpain 2): involved in, ISS
- LAMTOR3 (late endosomal/lysosomal adaptor, MAPK and MTOR activator 3): involved in, ISS; IBA
- GLRA1 (glycine receptor alpha 1): involved in, ISS; IEA
- RPTOR (regulatory associated protein of MTOR complex 1): involved in, IBA; IEA
- LAMTOR4 (late endosomal/lysosomal adaptor, MAPK and MTOR activator 4): involved in, IEA; ISS; IBA
- LAMTOR1 (late endosomal/lysosomal adaptor, MAPK and MTOR activator 1): involved in, IEA; ISS; IBA
- LAMTOR2 (late endosomal/lysosomal adaptor, MAPK and MTOR activator 2): involved in, ISS; IBA; IEA
- LOC132345539 (ragulator complex protein LAMTOR5-like): involved in, IBA

Genes annotated directly: involved in, IEA (21):
- A0AAA9RZ99
- ATP6V0D1 (ATPase H+ transporting V0 subunit d1)
- ATP6V1D (ATPase H+ transporting V1 subunit D)
- CPEB3 (cytoplasmic polyadenylation element binding protein 3)
- CUL3 (cullin 3)
- KLHL22 (kelch like family member 22)
- LARS1 (leucyl-tRNA synthetase 1)
- LOC507930 (ras-related GTP-binding protein C-like)
- LOC539009 (ras-related GTP-binding protein A)
- MIR224 (microRNA mir-224)
- MIR342 (microRNA mir-342)
- MIR421 (microRNA mir-421)
- MIR455 (microRNA mir-455)
- MIR545 (microRNA mir-545)
- MIR95 (microRNA mir-95)
- MTOR (mechanistic target of rapamycin kinase)
- RRAGB (Ras related GTP binding B)
- RRAGC (Ras related GTP binding C)
- RRAGD (Ras related GTP binding D)
- SLC38A9 (solute carrier family 38 member 9)
- SPAAR

Complexes and other annotated entities (4):
- Bta-Mir-224_pre stem-loop: involved in, IEA
- Bta-Mir-342_pre stem-loop: involved in, IEA
- Bta-Mir-455-v1_pre stem-loop: involved in, IEA
- Bta-Mir-455-v2_pre stem-loop: involved in, IEA

Further genes annotated to more specific terms (9):
- CASTOR2 (cytosolic arginine sensor for mTORC1 subunit 2)
- SESN3 (sestrin 3)
- MAT2A (methionine adenosyltransferase 2A)
- UBR1 (ubiquitin protein ligase E3 component n-recognin 1)
- SAMTOR (S-adenosylmethionine sensor upstream of mTORC1)
- CASTOR1 (cytosolic arginine sensor for mTORC1 subunit 1)
- SESN2 (sestrin 2)
- EP300 (E1A binding protein p300)
- STAMBPL1 (STAM binding protein like 1)

GO term: cellular response to amino acid stimulus
Any process that results in a change in state or activity of a cell (in terms of movement, secretion, enzyme production, gene expression, etc.) as a result of an amino acid stimulus. An amino acid is a carboxylic acids containing one or more amino groups.
Identifier: GO:0071230
Synonyms: cellular response to amino acid
Parent terms: is a response to amino acid; is a cellular response to acid chemical
Child terms with annotated genes: cellular response to methionine (3); cellular response to L-leucine (9); cellular response to L-arginine (2)
